Set: Juvenile absence epilepsy ORPHA:1941
Species: Homo sapiens
Database: Enrichr library Orphanet Augmented 2021
Set type: genes associated with a disease
Resource: http://www.orphadata.org/

Genes (101):
ADAM32, ADAMTSL3, AK9, AKAP9, ANKRD36, ANKRD36B, ANKRD36C, AP000769, AP002962, ASB3, ASTN2, BAZ2B, C8orf34, CAPS2, CC2D2A, CCDC122, CCDC144A, CCDC148, CCDC171, CCDC180, CCDC30, CCDC40, CEP126, CFAP221, CFAP251,
CFAP54, CFAP69, CFAP70, CHD9, CLN5, COL28A1, CPLANE1, CSPG4P12, CSTPP1, CYP46A1, DCDC1, DNAH11, DNAH12, DNAH7, DNAI4, DNAL1, EFCAB6, EFHC1, EPB41L4A, EPPIN, FAM227A, FAM228B, FAM47E, FBXL2, FBXO15,
FRK, FSIP2, FTO, GK5, HYDIN, ICA1L, IFT81, INTU, KANSL1L, KIAA1328, KIAA2012, KIF6, KPNA5, LRP2BP, LRRC74B, MAGI2, MBD5, MIPOL1, NEK5, NOPCHAP1, NPHP1, NWD1, ODF2L, OPHN1, ORC4,
PCDHA4, PLEKHA5, RPAP2, RUFY2, SPATA17, SPATA6L, SPEF2, STK33, TBC1D32, TBC1D8B, TCTN1, TEX9, TIGD1, TMEM212, TMEM232, TMEM67, TOGARAM1, TOGARAM2, TSPAN19, WDPCP, WDR19, WTIP, ZNF280D, ZNF471, ZNF493,
ZSCAN30
